# mmu-miR-669p-5p

Organism: Mus musculus
Source: DIANA-TarBase v9

Targets supported by HITS-CLIP (491):
1600012H06Rik, Abi1, Abi2, Acot10, Acsl1, Acvr2a, Adam10, Adamtsl4, Adnp, Agfg1, Agl, Ahcyl1, Akap9, Akt3, Alg11, Alkbh8, Amfr, Angptl2, Ankfy1, Ankhd1, Ankrd17, Apc, Aqr, Arfgef1, Arhgap11a,
Arid1a, Arid1b, Arid4a, Arid5a, Arl14ep, Arrdc3, Atad2, Atg2b, Atp11c, Atp2b1, Atp6v0e, Atp6v1a, Atxn7l1, Bach2, Baz1a, Bcas2, Bcl2l1, Bcor, Bhlhe40, Blm, Blmh, Bptf, Braf, Bri3bp, Brwd1,
Brwd3, Cab39, Calm2, Capn7, Ccdc71l, Ccnd2, Ccnt1, Ccny, Ccser2, Cct2, Cd96, Cdc27, Cdc42, Cdk13, Cenpf, Cep128, Cep83, Chd2, Chic2, Cip2a, Ckap5, Clasp2, Clint1, Cln5, Cltc,
Cmah, Cnot1, Cnot6l, Cnst, Cntrl, Cops2, Coq3, Cotl1, Coxfa4, Creb1, Crebrf, Crk, Crot, Crtam, Cs, Csde1, Csnk1g1, Ctps2, Cyb5b, Dapp1, Dcaf1, Dcakd, Dctn4, Dcun1d3, Ddb1,
Ddost, Ddx19b, Ddx24, Decr1, Dek, Dhrs7b, Diaph1, Dido1, Dipk2a, Dll1, Dnajb4, Dnajc2, Dnase1l3, Dnmt3a, Dnpep, Dock10, Dock2, Dot1l, Dph6, Dpp4, Dusp4, Ecd, Egr3, Eif2ak4, Eif3a,
Eif3c, Eif4e3, Eif5a2, Elf2, Ell2, Elmo1, Emc2, Entpd6, Epn1, Eprs1, Erc1, Ercc6l, Esyt1, Ewsr1, Exosc8, Fam8a1, Far1, Fbxo11, Fbxo28, Fbxo33, Fbxw5, Fem1c, Fkbp15, Flii, Foxo3,
Foxp1, Fxr1, G3bp1, G3bp2, Ggnbp2, Gnas, Gpr171, Gtf2a2, Gtf2i, H2-Eb1, Hcfc1, Hdlbp, Hells, Herc3, Hif1a, Hivep1, Hivep3, Hmgxb4, Hps5, Hsp90b1, Hspa4, Iars2, Ifngr2, Iigp1, Il7r,
Ino80d, Ints6, Ipo7, Iqgap1, Isca1, Itgav, Itgb1, Itgb7, Itm2b, Junb, Kansl1, Kdm2a, Kdm2b, Kdm4a, Kdm4c, Kif2a, Klf13, Klf6, Klhdc2, Klhl42, Kmt2a, Kmt2e, Kmt5a, Kpna1, Ktn1,
Lactb2, Larp4b, Lcp2, Lef1, Lin9, Lmbr1l, Lmln, Lnpep, Lnx2, Lrch1, Lrr1, Lrrc58, Luc7l, Lyst, Macf1, Maf, Maml2, Map3k1, Mast2, Mastl, Mbnl1, Med21, Memo1, Mettl5, Mims1,
Mindy2, Mis12, Mllt3, Mmd, Morc3, Mrpl37, Mrpl44, Mrps30, Msl2, mt-Nd5, Mtx2, Mxd1, Mybl1, Myc, Mycbp2, Myo9a, Mzt1, Naa20, Nab1, Nae1, Nampt, Nbr1, Ncapd2, Ndrg1, Ndrg2,
Ndufb7, Ndufs1, Ndufs4, Nek2, Nek7, Nemp2, Neurl1b, Nfil3, Niban1, Nipbl, Nkiras2, Nlrc5, Nol11, Nol4l, Nom1, Nr2c2, Nr4a2, Nrip1, Nrn1, Nrros, Nup160, Nup58, Nup62, Obi1, Ogt,
Ormdl1, Paip2, Patl1, Pcm1, Pcyt2, Pdap1, Pde11a, Pde4d, Pde4dip, Pde7a, Pdik1l, Pfkfb3, Pfkp, Phactr2, Phf6, Phtf1, Piga, Pigk, Pkn2, Plcl2, Pml, Pnrc1, Pnrc2, Pomgnt1, Ppp1r12a,
Ppp4r3a, Ppp6r3, Prc1, Prkdc, Prpf19, Prps2, Psmc2, Psmc3, Psmd12, Ptgr3, Ptprc, Ptprs, Pum2, Purb, Qng1, Qser1, Rab11b, Rab14, Rab2a, Rab4b, Rab5b, Rab5c, Racgap1, Ranbp2, Ranbp6,
Rap1b, Rasgrp1, Rbbp4, Rbm27, Rbm39, Rc3h2, Rcor1, Rgcc, Rhob, Rhobtb1, Rhog, Rif1, Riok1, Rlf, Rnf145, Rnf222, Rock2, Rpia, Rps6ka4, Rragc, Rsbn1l, Rsu1, Rtn2, Rttn, S1pr1,
Sacs, Sall2, Samd10, Samhd1, Samtor, Satb1, Scarb2, Sdf4, Sec24a, Sec24c, Seh1l, Sel1l, Serbp1, Serinc5, Serpine1, Serpini1, Sesn1, Setx, Sf3b1, Sfmbt2, Shisa5, Shprh, Sik3, Skil, Slain2,
Slc12a2, Slc25a1, Slc25a12, Slc25a27, Slc2a3, Slc30a6, Slc38a1, Slc39a7, Slc4a7, Slmap, Smarca4, Smc4, Smim15, Smurf1, Smyd5, Snrnp200, Snrpd3, Socs7, Sod2, Spag9, Spata13, Spc24, Spg11, Spred1, Sptan1,
Sptbn1, Srrm2, Srsf3, Ssr1, St8sia4, Stag2, Stat4, Stim2, Stk39, Strn, Sucla2, Tasor2, Tbl2, Tent5a, Tes, Tet3, Thoc2, Tiparp, Tipin, Tm9sf2, Tmed5, Tmem128, Tmem165, Tmem39a, Tmx3,
Tnik, Tnpo1, Tnrc6a, Tnrc6c, Top2a, Top2b, Trak2, Trib1, Trim34a, Trim37, Trip12, Trp53inp1, Trp53inp2, Ttyh3, Tubgcp5, Tut4, Tyw5, Uba1, Ubn2, Ubr1, Ubr4, Uhmk1, Unc93b1, Urb1, Usp1,
Usp45, Usp47, Usp9x, Utrn, Uty, Vav2, Vcpip1, Vps54, Vwa5a, Wac, Wdr43, Wdr48, Wdr91, Yeats4, Zbtb1, Zbtb38, Zbtb41, Zbtb7a, Zbtb7b, Zdhhc21, Zeb2, Zfand5, Zfp143, Zfp280b, Zfp36l2,
Zfp451, Zfp516, Zfp654, Zfp706, Zfp763, Zftraf1, Zfx, Zfyve1, Zfyve26, Zmym2, Zmym3, Zmynd8, Znrf2, Zswim4, Zyg11b, Zzz3
